Organism: Homo sapiens
Source: Probes & Drugs

Targets (5):
- ALDH1A1 (aldehyde dehydrogenase 1 family member A1): biochemical pActivity 5.5
- AMPC: biochemical pActivity 6.5
- KMT2A (lysine methyltransferase 2A): biochemical pActivity 4.4
- MEN1 (menin 1): biochemical pActivity 4.4
- NPSR1 (neuropeptide S receptor 1): biochemical pActivity 4.8

Compound: PD226108
